Organism: Homo sapiens
Source: ChEA3 tissue library, endocrine glands
Content: genes co-expressed with the factor in samples of this tissue

Co-expressed genes (300):
PPP1R16B, RAD51L3-RFFL, HMGB3P9, PHF5AP1, SUCLG2P2, RPL23A, NOP56, RP11-395P16.1, RNF148, RTP3, RBMX, CLECL1, CTD-2381F24.1, SCT, RP11-231C18.3, FZD4, AC060834.2, LLNLF-173C4.1, RPL13, TRIM53AP, DBX1, RP11-934B9.3, LHFPL7, DPRXP5, CTD-2561J22.3,
RPS3P7, ZSCAN5C, TBC1D3P4, EXOC5P1, RP11-227D13.2, RP11-411G7.2, RP11-700P18.2, RP11-212P7.1, DDX10P2, RPL34P21, RP11-47G11.2, PTP4A2P2, FDPSP2, CCDC190, FAM120A2P, CBFA2T3, PRDX3P4, RP11-956A19.1, RP11-65B7.2, RP11-701H24.9, PPP1R14D, THAP12P7, RP1-203P18.1, RP11-155G14.5, RP11-529F4.1,
CEP170P1, ABCB11, RP11-349G13.1, ALG3P1, MAGEE2, AC005822.1, DOC2B, RPS10P3, HMGB1P37, SLC38A6, CCNL1, TRO, POM121L6P, AC006026.1, CRTC3, PHOSPHO2, RP11-119F19.4, DCHS1, PDGFRL, NXPH3, GPT, LRP5, KB-1592A4.16, RP4-669L17.8, RP11-709A23.2,
RAB5CP1, NOP58, TCHH, KLRC4, TUBBP2, OR2A4, RP5-875O13.6, SYS1-DBNDD2, C19orf48P, PKD1L1, SHANK3, MEMO1P1, RPL17, DCLK2, DGCR8, P2RY2, SYNE3, AC022182.2, AC007325.1, CSKMT, EBF2, OTUD6A, TM2D1, SCNN1B, RABGGTB,
GPRASP3P1, AAK1, RGPD3, PIGHP1, KLF13, RP1-315G1.1, ADCY9, AC078899.1, TBX1, AL513122.1, CYP2D6, IGSF9B, PABPC1P1, MSL2, BLTP3A, SFMBT2, GALK2, TSSK3, DNAAF19, CCAR1, AC009065.1, GNL3, CTC-559E9.6, GGTLC3, TMC5,
RPL21, FLT4, GEMIN4, RANBP1, AC004967.7, KCNAB1, NEBL, DSCAML1, RP11-371A22.1, RP11-290H9.2, IQCF3, DND1, TMEM107, MAGED4, GRIN2C, FRS3, XXBAC-B562F10.12, ZNF177, TCFL5, DKC1, MEGF6, A1CF, AC027612.4, COX18, ABHD15,
KLRG2, GDPD4, RP11-397E7.4, ADCY1, RP11-568G11.4, PRSS36, HNRNPA1P12, DNAJB12, ZNF853, GIMAP6, ACE2, PRMT3, RP11-119F7.3, RP11-1275J23.3, MN1, UBAP2, ACOX3, RELN, ARRDC2, ZNF638, HR, GS1-124K5.2, TMEM255B, ZBTB41, KCTD8,
RPSAP76, PDE2A, RSPH6A, RP11-367E12.4, ACER1, OVOL2, RP11-687F6.4, TAS2R64P, AQP7, USP40, ANKRD61, SCARA5, DDX39B, IMPDH1P10, PODXL, GABRP, SLC25A12, RP11-182J1.14, PRDM11, ZNF75A, SLC66A1LP, AC069368.3, RP11-578F21.6, SFTPD, SPEF1,
CTD-2006C1.13, CTD-2132N18.3, SIAE, GS1-165B14.2, TMEM121, RLIMP1, LAMA2, HSFY1, TMEM50B, PELI2, SCAND3, PHB2, SPPL2B, C14orf132, NBPF25P, RP11-402P6.12, DEPP1, ENPP5, KRT8P39, CHST4, XXBAC-BPG32J3.22, AC005943.2, ZNF775, FAHD2B, SNHG32,
SNX18P14, CEP83, TAF1D, IQSEC1, CC2D1B, ZBTB44, PTPRB, APOD, UBE2Q2P16, UBE4B, ITM2A, MAVS, CTC1, ZBTB16, ACACB, FOXO1, LRRC45, SOX5, CTD-2192J16.20, PRKX, EFCC1, LRRC70, SPDYE8, RP11-381O7.3, TUBB8,
SPDYE10, CH17-258A22.4, GTF2IRD2B, ACAD10, IL32, EIF4A2, PARD6G, BMF, RP5-828K20.1, IWS1, SBF1, NKD1, PCDHB19P, MAB21L2, BMPR1A, ZHX3, MISO1, TIMP4, ABHD13, CLDN8, MPPE1, NOTO, RP11-468E2.1, SPDYE18, H4C1,
HES7, AC104389.2, NPEPL1, ARID4A, PHF12, ALDH6A1, SNTA1, TTC23, COX7C, PROX1, AKR1C1, ZNF106, FZD5, FEM1B, TBC1D16, MAP2K5, SIDT2, ISM1, WRAP53, NTN1, NOP53, PRDM16, KLF11, EGF, CNTFR

Transcription factor: CASZ1 (castor zinc finger 1)
